Organism: Mus musculus
Source: Alliance of Genome Resources curated wild-type expression
Aspect: anatomical structure

Genes expressed here (5):
- Irx2 (Iroquois homeobox 2): (TS15, RNA in situ) PMID:9486539
- Nkx2-1 (NK2 homeobox 1): (TS15, immunohistochemistry) PMID:10208743
- Irx3 (Iroquois related homeobox 3): (TS15, RNA in situ) PMID:9486539
- Aldh1a2 (aldehyde dehydrogenase family 1, subfamily A2): (TS15, RNA in situ) PMID:10862743
- Irx1 (Iroquois homeobox 1): (TS15, RNA in situ) PMID:9486539

Further genes annotated to more specific terms (6):
- Isl1 (ISL1 transcription factor, LIM/homeodomain)
- Fgfr1 (fibroblast growth factor receptor 1)
- Dtna (dystrobrevin alpha)
- Fgfr2 (fibroblast growth factor receptor 2)
- Sgk1 (serum/glucocorticoid regulated kinase 1)
- Wwp2 (WW domain containing E3 ubiquitin protein ligase 2)

Structure: tracheal diverticulum
Identifier: EMAPA:16740
Parent terms: part of laryngo-tracheal groove
Child terms with annotated genes: tracheal diverticulum mesenchyme (3); tracheal diverticulum epithelium (3); tracheal diverticulum vascular element (1)
